Organism: Mus musculus (genes given as human orthologs)
Source: Harmonizome dataset MPO Gene-Phenotype Associations
Set type: phenotype
Association: gene-phenotype associations from phenotyping studies of knockout mice
Measurement: association by various assays depending on phenotype

Genes (372):
ITGB2 POSTN MMP2 CTSK FAM20C MMP9 GPR87 CHAD HELLS SPTBN1 JDP2 ADGRF5 DUSP3 HOXD12 FRZB IRF6 PHOSPHO1 HOXA13 SLC39A13 NCDN THRB TNFRSF11B CASR CDKN1C NPR3
GPER1 EBF1 GALNS MIR140 IGFALS COL27A1 FBN1 MEX3C BGN SLC38A10 HDAC4 KCTD10 SOX9 PSTPIP2 MMP16 KIF3A STARD10 BMPR1B CAV1 SALL1 COL10A1 CLEC2D LTA EVC2 BGLAP
MITF BAG3 CSF1R SRC TCF7 SLC40A1 DUSP6 CHST14 FBN2 FMN1 SH3GL2 WNT7A IGF1 GAS1 CBFB CSF1 ACVR1 FGF18 PHEX TNF TBX5 GUSB SPARC AGL OPA3
IBSP ZEB1 SIK3 ALPL GREM1 MYO10 IFT80 TBX3 SP3 LMX1B WNT5A FLNB OSTM1 SMARCAL1 LEP GSX1 ESR2 SP8 GHR NBR1 CYP27B1 MINDY1 RAI1 ESR1 KL
RAB23 INPP5D TNNT3 GLCE LGALS3 FOSL2 CHST11 THRA HS6ST1 YIPF1 PGR MMP13 MKS1 ALKBH1 DMP1 ACAP3 GLI3 VKORC1 TBX4 PKDCC PBX1 PRKG2 DLX5 JAG2 TCIRG1
ANO6 VDR ACAN SFRP2 AMER1 ACP5 HOXA3 SLC13A1 TRIP11 SLC35D1 FGF21 COL1A1 PKD1 GSN SP7 SOX11 RYK MMP14 PTPRE LBR MGP RDH10 PLAGL1 HSPG2 SALL4
CCN3 GLG1 FGFR1 IL6ST PCOLCE OFD1 BBX HOXA11 SMAD3 SMOC1 NSUN2 LRP5 TWSG1 PCSK5 GHRHR AGPAT2 HOXC8 IRAK3 CPAP GALNT3 IGF2 PRKCD GRHL3 ROR2 SNAP25
RECK BMPER CHSY1 FOXC1 CTSV ASCC3 EGR2 SLC6A3 IL10 FOS FGF23 GDF5 SLC30A5 LRP4 PORCN ATF2 TGFBR3 CHUK FREM2 FGFR2 TFAP2A HOXD11 PRRX1 LIMK2 CSGALNACT1
MATN1 BLZF1 PTPRC PTHLH HAPLN1 RCAN2 TWIST1 CD44 ALX4 NABP2 XYLT1 PAX1 ZNF521 LTBP1 P2RX7 RUNX2 EVX2 IHH PRG4 SLC5A1 TP63 THBS3 CNN1 SUCO RETREG3
RPS6KA3 LNPK RGS10 ITGA10 OCLN MAPKAPK2 MATN3 GGT1 TNFSF11 INPP4B GALC RBL1 MXRA7 ZIC2 FGF9 ANKH COL1A2 NLRP3 NPPC GNPTAB ARSB TRAF6 CRTAP WNT9A FSHR
ANTXR1 PLXNA1 FGFRL1 EBF2 HOXC10 FIG4 ELMOD1 IFT88 NOS3 LRRK1 ZMPSTE24 EN1 KCNJ9 IFT172 SNAPC4 XIAP SC5D GLI2 LMBR1 CREB3L1 IDUA DRD2 CST5 FSTL1 FAM151B
KLF10 COL7A1 COL9A1 TRPV5 BMP5 BBS5 COL12A1 ATN1 MC3R CYP51A1 INPP5E CREB3L2 LTBP3 FUZ EXT1 PTPN2 ATF4 HSD17B7 SPRED2 IRS1 LEPR SLC37A4 DYM RECQL4 RSPO2
SLC4A4 MSX2 COL11A1 NPR2 LGI4 EVC GSC STAT1 TNS3 TP53 SLC39A14 ITGB1BP1 PLCB1 CHKB PTPN11 NIPBL G6PC1 RPL38 GNAS PRPSAP2 HOXD9 PTPN9 COL2A1 PITX1 TBX15
PRKD3 TRPS1 PIP4K2B CHPF SOST MSTN LIFR COL11A2 DLX6 SOCS2 PDS5B FGFR3 PAPSS2 HOXD13 TM7SF2 NFIX PRDM4 PAPPA2 GJA1 FGF10 DDR2 CCN2 MIB2 BPNT2 COMP
SUMF1 SCX PTH ZBTB16 TPO SLC26A2 TNFAIP1 SOX13 TNFRSF11A NFXL1 KAT6B SMPD3 SH3BP2 HCST TGFB2 WDR19 SFN TMEM107 DNASE1L2 SHH CACNA1S PTH1R

Set: abnormal long bone morphology
any structural anomaly of the bones that consist of a tubular shaft (diaphysis) and two ends that are wider than the shaft (epiphysis); long bones include the femora, tibiae, and fibulae, and the humeri, radii, and ulnae of the limbs; metacarpals and metatarsals of the autopods, the phalanges of the digits, and the clavicles (Mammalian Phenotype Ontology, MP_0003723)
Link: http://www.informatics.jax.org/searches/Phat.cgi?id=MP:0003723
